Organism: Sus scrofa
Source: Gene Ontology annotations
Aspect: biological process
Evidence codes: IBA biological aspect of ancestor

Genes annotated directly: involved in, IBA (6):
ATP6V0D1, ATP6V1B2, VMA22, TCIRG1, ATP6V0A2, ATP6V0D2

Further genes annotated to more specific terms (10):
ATP6AP2, ATP6V1H, CLN3, CLN5, CLN6, LAMP1, LAMP2, PPT1, SNAPIN, VMA12

GO term: vacuolar acidification
Any process that reduces the pH of the vacuole, corresponding to an increase in hydrogen ion concentration.
Identifier: GO:0007035
Parent terms: is a intracellular pH reduction
Child terms with annotated genes: lysosomal lumen acidification (10)
